delta24-sterol reductase activity (GO:0050614)
Rattus norvegicus, miEAA, GO Annotations indirect mature

microRNAs (1):
rno-miR-7a-5p
